Disease: Charcot-Marie-Tooth disease type 1C
Species: Drosophila melanogaster
Database: Alliance of Genome Resources disease annotations
Description: A Charcot-Marie-Tooth disease type 1 that has material basis in heterozygous mutation in the LITAF gene on chromosome 16p13.
Identifier: DOID:0110151
Synonyms: Charcot-Marie-Tooth disease, demyelinating, type 1C; CHARCOT-MARIE-TOOTH DISEASE, TYPE IC; Charcot-Marie-Tooth neuropathy, type 1C; CMT1C; CMT, slow nerve conduction type C; hereditary motor and sensory neuropathy type 1C
Parent terms: is a Charcot-Marie-Tooth disease type 1; is a autosomal dominant disease
Evidence codes: IEA electronic annotation

Associated genes (7):
- CG13516 (uncharacterized protein): implicated via orthology, IEA based on LITAF (Hsa), Litaf (Mmu)
- CG30269 (uncharacterized protein): implicated via orthology, IEA based on LITAF (Hsa), Litaf (Mmu)
- CG4250 (uncharacterized protein): implicated via orthology, IEA based on LITAF (Hsa), Litaf (Mmu)
- CG13510 (uncharacterized protein): implicated via orthology, IEA based on LITAF (Hsa), Litaf (Mmu)
- CG13559 (uncharacterized protein): implicated via orthology, IEA based on LITAF (Hsa), Litaf (Mmu)
- CG32280 (uncharacterized protein): implicated via orthology, IEA based on LITAF (Hsa), Litaf (Mmu)
- CG30273 (uncharacterized protein): implicated via orthology, IEA based on LITAF (Hsa), Litaf (Mmu)
